# FOXH1 (forkhead box H1)

Organism: Homo sapiens
Source: ChEA3, GTEx co-expression library
Content: the 300 genes whose expression follows the factor's most closely across GTEx samples

Co-expressed genes (300):
PRR15, CDX2, IHH, CDX1, CDH17, DQX1, LGALS4, URAD, GPA33, PPP1R14D, TSPAN8, LRRC19, ST6GALNAC1, SACK1E, COXFA4L3, ENTPD8, SLC44A4, TSPAN1, FXYD3, PHGR1, LINC02441, HHLA2, ISX, EPCAM, EPS8L3,
CDKN2B-AS1, CAPN5, KRT20, BEST4, ZG16, TJP3, ATOH1, HEPACAM2, UGT1A10, SATB2, NHERF4, MGAT4B, PLS1, CLDN3, B4GALNT2, NXPE4, RXFP4, ANKRD40CL, MISP, NOX1, CA7, ERN2, LINC01637, BCL2L15, ADTRP,
HOXB9, SATB2-AS1, CHST5, TMEM54, LINC02313, PIGR, CLRN3, ST14, PLA2G10, SLC26A2, ETHE1, LRRC31, CLDN7, GUCY2C, UGT2B17, BAIAP2L2, HSD11B2, SMIM22, MARVELD3, PIGZ, TUBAL3, KRT8, PYY, NXPE1, CASP6,
OTOP2, MUC13, SELENBP1, AOC1, ANKS4B, VIL1, SLC26A3, CEACAM7, SEMA4G, AGR3, TMEM45B, TRPM4, LINC02023, SMIM31, SLC67A1-AS, CES3, SLC35A3, VILL, NXPE2, USH1C, HTR3E, B3GNT6, FABP1, MUC2, GPR35,
EFNA2, GAL3ST2, LINC01843, TMEM171, CLCA1, PEX26, REP15, MUC12, B3GALT5, ANKDD1B, GCNT3, SLC9A2, BEST2, MOGAT3, ATP10B, CDC42EP5, MYO7B, LLGL2, PAX4, STYK1, SLC37A1, OMP, VDR, DSG2, ATP8B1,
AMN, UGT2A3, TNFRSF11A, ARHGEF16, TRIM31, CGN, GPR39, MS4A12, ENTPD5, TDP2, DOLPP1, PTPRH, CES2, CEACAM5, PLEKHG6, MTMR11, HNF4A, B3GNT3, RETNLB, LGALS3, LINC02000, MIR3131, MIER3, CANT1, GALNT12,
GSS, SLC51B, BTNL3, PRELID2, TINAG, EPHA10, AHCYL2, GLOD5, CNNM4, CASP7, NANS, LRRC75A, CALML4, PLEKHJ1, C1orf210, EPHB2, ACSL5, CEACAM1, GSKIP, KRTCAP3, CDHR5, TMC4, DGKQ, CA2, SULT1B1,
CD2AP, GUCA2A, TST, SERINC2, SCNN1B, TMEM253, MYO1A, SLC67A1, LINC01559, SIAE, PRSS8, ABHD17C, ALDH18A1, SPIRE2, LIPH, TMIGD1, NAT1, LINC01842, CORO2A, ATP2C2, TMEM236, BPNT1, PRELID3B, LSR, CLDN23,
STX19, SLC25A5, TBX10, TRABD2A, GSDMB, SLC9A3, LINC01752, TPSG1, MUC4, GUCA2B, GMDS, TRIM15, LETM1, TMEM238L, SLC44A3, SLC39A4, STAP2, LINC01133, R3HDML, LINC01687, LEFTY1, SDCBP2, PRR15L, GPR15LG, ANO9,
CHP2, SMPD3, AKR1C3, GPX2, F2RL1, GALNT7, MROH3P, MYB, MIR429, B3GNT7, PHLPP2, FAM3D, SLC35D1, KRT19, ADH1C, SLC52A2, CLDN4, PANK3, MST1R, LINC00974, HNF4G, TRIM31-AS1, HOXB6, RBM47, SIRT6,
ABO, MOGAT2, HPDL, SH2D7, OSBPL7, ETNK1, CKMT1A, HMGCS2, DOK4, SLC35G1, RNF43, SH2D6, SIPA1L3, TRPM6, GALE, FZD5, FUCA1, ABHD3, ATP2C2-AS1, PLAAT2, TOX3, DNM2, C9orf152, RASSF7, SMIM15,
PRORY, KLK15, HECTD3, FUT3, AP1M2, CAPN9, PDE9A, HSD17B2, ELF3, INAVA, HDAC1, LGALS9, KRT12, GALNT4, MVP, TMEM238, WNK4, HOXA-AS3, ABHD11, ZDHHC23, BRI3BP, CC2D1A, GGT6, CA1, UGDH
